Organism: Sus scrofa
Source: Gene Ontology annotations
Aspect: biological process
Evidence codes: IEA electronic annotation

Genes annotated directly (2):
- JAM2 (junctional adhesion molecule 2): involved in, IEA
- MADCAM1 (mucosal vascular addressin cell adhesion molecule 1): involved in, IEA

Further genes annotated to more specific terms (17):
APP, ADAM17, ABL1, AIF1, WNT5A, XCL1, WNK1, CCL3L1, PTK2B, OXSR1, CCR2, P4HB, DOCK8, ASCL2, ITGB3, ADAM10, RHOA

GO term: positive regulation of lymphocyte migration
Any process that activates or increases the frequency, rate or extent of lymphocyte migration.
Identifier: GO:2000403
Parent terms: is a positive regulation of mononuclear cell migration; is a regulation of lymphocyte migration
Regulates: positively regulates lymphocyte migration
Child terms with annotated genes: positive regulation of lymphocyte chemotaxis (9); positive regulation of T cell migration (15)
